Organism: Homo sapiens
Source: Probes & Drugs

Targets (5):
- PIK3CD (phosphatidylinositol-4,5-bisphosphate 3-kinase catalytic subunit delta): biochemical pActivity 5.13
- PIK3CA (phosphatidylinositol-4,5-bisphosphate 3-kinase catalytic subunit alpha): biochemical pActivity 5.31
- PIK3CG (phosphatidylinositol-4,5-bisphosphate 3-kinase catalytic subunit gamma): biochemical pActivity 5.4
- PIK3CB (phosphatidylinositol-4,5-bisphosphate 3-kinase catalytic subunit beta): biochemical pActivity 4.52
- PRKDC (protein kinase, DNA-activated, catalytic subunit): biochemical pActivity 6.06

Compound: PD119404
